Gene list: HS 940.T
Species: Homo sapiens
Database: Harmonizome dataset Klijn et al., Nat. Biotechnol., 2015 Cell Line Gene Mutation Profiles
Description: disease: malignant melanoma (Cell Line Ontology, CLO_0004245)
Set type: cell line
Association: gene-cell line associations by mutation of gene in cell line
Measurement: single nucleotide polymorphism by microarray

Genes (39):
ARHGAP21, BIVM-ERCC5, CBLL1, COL4A1, COL6A1, COL6A2, DENND2B, EIF1AX, ERCC5, GGA1, HCP5, HMGXB3, INPP4B, IQSEC1, KANSL1, LIFR, LIG3, LIMCH1, MEPCE, MIEF2, MYEF2, MYO9B, NRAS, NUP214, PIGQ,
PIGY, PLEC, SH3KBP1, SNRK, STT3A, SYNC, SYVN1, TPR, TRRAP, USP24, WDR76, ZMAT5, ZMYM4, ZNF518A
